Organism: Homo sapiens
Source: Enrichr library OMIM Expanded
Set type: genes associated with a disease
Resource: http://www.omim.org/downloads

Genes (84):
- ADCY1 (adenylate cyclase 1)
- ADCY2 (adenylate cyclase 2)
- ADCY5 (adenylate cyclase 5)
- ADORA2A (adenosine A2a receptor)
- ADRB2 (adrenoceptor beta 2)
- AHR (aryl hydrocarbon receptor)
- AIP (AHR interacting HSP90 co-chaperone)
- AKAP13 (A-kinase anchoring protein 13)
- AMELX (amelogenin X-linked)
- APC (APC regulator of Wnt signaling pathway)
- ARHGEF4 (Rho guanine nucleotide exchange factor 4)
- ARNT (aryl hydrocarbon receptor nuclear translocator)
- AXIN2 (axin 2)
- BUB1 (BUB1 mitotic checkpoint serine/threonine kinase)
- CAV1 (caveolin 1)
- CAV3 (caveolin 3)
- CCND1 (cyclin D1)
- CDK1 (cyclin dependent kinase 1)
- CDX2 (caudal type homeobox 2)
- CEBPA (CCAAT enhancer binding protein alpha)
- CGA (glycoprotein hormones, alpha polypeptide)
- CREB1 (cAMP responsive element binding protein 1)
- CREBBP (CREB binding lysine acetyltransferase)
- CRHR1 (corticotropin releasing hormone receptor 1)
- CSNK2A1 (casein kinase 2 alpha 1)
- CSNK2A2 (casein kinase 2 alpha 2)
- CTBP1 (C-terminal binding protein 1)
- CTNNB1 (catenin beta 1)
- CXCR2 (C-X-C motif chemokine receptor 2)
- DLX3 (distal-less homeobox 3)
- DRD1 (dopamine receptor D1)
- DRD2 (dopamine receptor D2)
- EGFR (epidermal growth factor receptor)
- ENAM (enamelin)
- EP300 (EP300 lysine acetyltransferase)
- FOS (Fos proto-oncogene, AP-1 transcription factor subunit)
- FUS (FUS DNA/RNA binding protein)
- GIPC1 (GIPC PDZ domain containing family member 1)
- GNAI2 (G protein subunit alpha i2)
- GNAQ (G protein subunit alpha q)
- GNAS (GNAS complex locus)
- GTF2B (general transcription factor IIB)
- HDAC2 (histone deacetylase 2)
- HMGA2 (high mobility group AT-hook 2)
- HNF1A (HNF1 homeobox A)
- HNF1B (HNF1 homeobox B)
- HNF4A (hepatocyte nuclear factor 4 alpha)
- HSP90AA1 (heat shock protein 90 alpha family class A member 1)
- IGF1R (insulin like growth factor 1 receptor)
- IQGAP1 (IQ motif containing GTPase activating protein 1)
- JAK1 (Janus kinase 1)
- JAK2 (Janus kinase 2)
- KLK4 (kallikrein related peptidase 4)
- KPNA2 (karyopherin subunit alpha 2)
- LHB (luteinizing hormone subunit beta)
- LHCGR (luteinizing hormone/choriogonadotropin receptor)
- MEN1 (menin 1)
- MMP20 (matrix metallopeptidase 20)
- NCOR2 (nuclear receptor corepressor 2)
- NFKB1 (nuclear factor kappa B subunit 1)
- NHERF1 (NHERF family PDZ scaffold protein 1)
- NR2F1 (nuclear receptor subfamily 2 group F member 1)
- OPRD1 (opioid receptor delta 1)
- PIK3R1 (phosphoinositide-3-kinase regulatory subunit 1)
- PLAG1 (PLAG1 zinc finger)
- POU2F1 (POU class 2 homeobox 1)
- PPARA (peroxisome proliferator activated receptor alpha)
- PPP2CA (protein phosphatase 2 catalytic subunit alpha)
- PRKACA (protein kinase cAMP-activated catalytic subunit alpha)
- PTGIR (prostaglandin I2 receptor)
- PTK2 (protein tyrosine kinase 2)
- PTPN13 (protein tyrosine phosphatase non-receptor type 13)
- PTPRK (protein tyrosine phosphatase receptor type K)
- PTPRU (protein tyrosine phosphatase receptor type U)
- RELA (RELA proto-oncogene, NF-kB subunit)
- RGS18 (regulator of G protein signaling 18)
- SACK1H (scaffolding CK1 anchoring protein H)
- SMAD1 (SMAD family member 1)
- STAT3 (signal transducer and activator of transcription 3)
- TFAP2A (transcription factor AP-2 alpha)
- THRA (thyroid hormone receptor alpha)
- TSHB (thyroid stimulating hormone subunit beta)
- TSHR (thyroid stimulating hormone receptor)
- VIPR1 (vasoactive intestinal peptide receptor 1)

Gene set: amelogenesis imperfecta
